PPM1H
Homo sapiens, Harmonizome dataset Pathway Commons Protein-Protein Interactions

protein phosphatase, Mg2+/Mn2+ dependent, 1H.  (NCBI Entrez Gene Database, 57460)

Link: http://www.ncbi.nlm.nih.gov/gene/57460
Set type: interacting protein
Association: protein-protein associations from low-throughput or high-throughput protein-protein interaction data
Measurement: association by data aggregation

Genes (139):
ABLIM1 AGAP3 AMPD2 ARAF ARHGEF2 BAD BAIAP2 BLTP3B BRAF CAMKK1 CBL CCDC6 CDC25C CDC42EP1 CDK16 CDK17 CDK18 CEP170 CEP170B CLASP1 CLASP2 CRTC2 CRTC3 CYFIP2 CYLD
DDX6 DENND1A DENND4A DENND4C DMTN DOCK11 EDC3 EIF4E2 EPB41L3 EXO1 FOXO3 GAPVD1 GARRE1 GIGYF1 GIGYF2 GRIP1 HDAC4 HDAC5 HDAC7 HGS IRS2 IRS4 KIAA0930 KIAA1671 KIF1B
KIF1C KLC2 KLC4 KSR1 LARP1 LIMA1 LMO7 LUZP1 MAP2K1 MAP2K2 MAP3K2 MARK1 MARK2 MARK3 MAST2 MTMR12 MTREX NADK NAV1 NCKAP1 NCKIPSD NELFA NELFB NF1 PAK4
PARP8 PFKFB2 PHLDB2 PI4KB PIK3C2A PKP2 PLEKHA5 PLEKHA7 PPFIA1 PPFIBP1 PPP2R5D PTPN13 PTPN14 PUM1 R3HDM1 R3HDM2 RAB11FIP1 RAB11FIP2 RAF1 RALGPS2 RAPGEF6 RASAL2 REEP4 RICTOR RTKN
SACK1B SAMD4A SAMD4B SH3PXD2A SH3RF1 SH3RF3 SHKBP1 SHROOM3 SIPA1L3 SORBS1 SORBS2 SRGAP2 STAM STK3 TANC2 TBC1D1 TBC1D22A TBC1D22B TBC1D4 TBC1D5 TP53BP2 TPD52L1 TRIM32 TSC2 TTC28
UBC USP54 USP8 VIPAS39 VPS33B WNK1 YWHAB YWHAE YWHAG YWHAH YWHAQ YWHAZ ZCCHC8 ZFP36L2
